WASF3
Homo sapiens, Enrichr library BioPlex 2017

Set type: proteins that physically interact with the named protein or belong to its complex
Resource: http://bioplex.hms.harvard.edu/

Genes (19):
NCK2, TIMM50, NHERF2, NCKAP1, CD47, HOXB9, WASHC3, LPP, KIAA1217, CMTR1, FRA10AC1, BRK1, ABI2, SUPV3L1, CENPF, CYFIP1, ABI1, CYFIP2, GTF2IRD1
